GO term: organic hydroxy compound transport
Species: Arabidopsis thaliana
Database: Gene Ontology annotations
Description: The directed movement of an organic hydroxy compound (organic alcohol) into, out of or within a cell, or between cells, by means of some agent such as a transporter or pore. An organic hydroxy compound is an organic compound having at least one hydroxy group attached to a carbon atom.
Identifier: GO:0015850
Synonyms: organic alcohol transport
Parent terms: is a transport
Child terms with annotated genes: lactate transport (1); polyol transmembrane transport (3); myo-inositol transport (5); sterol transport (14); salicin transport (1); abscisic acid transport (6); glycolate transport (2); p-coumaryl alcohol transport (1)
Aspect: biological process
Evidence codes: IDA direct assay

Genes annotated directly (1):
- ABCG29 (pleiotropic drug resistance 1): acts upstream of or within, IDA PMID:22704988

Further genes annotated to more specific terms (30):
PMT5 ABCG30 AT4G22840 LrgB AT2G26370 INT3 AT5G16210 ARV2 AT5G23840 SUC9 AT2G16005 INT4 AT1G42470 AT1G45015 AT5G23830 AT5G52050 AT3G11780 AT4G38350 ARV1 AT3G44100 AT5G06480 ABCG31 ABCG25 NIP2;1 INT2
INT1 ABCG40 NRT1:2 AT5G23820 NIP6;1
